Gene set: positive regulation of regulatory T cell differentiation
Species: Homo sapiens
Database: Harmonizome dataset GO Biological Process Annotations 2023
Description: Any process that activates or increases the frequency, rate or extent of differentiation of regulatory T cells. (Gene Ontology, GO_0045591)
Link: http://amigo.geneontology.org/amigo/term/GO_0045591
Set type: biological process
Association: gene-biological process associations from curated gene annotations
Measurement: association by literature curation

Genes (18):
- CD46 (CD46 molecule)
- LILRB2 (leukocyte immunoglobulin like receptor B2)
- LILRB4 (leukocyte immunoglobulin like receptor B4)
- HLA-G (major histocompatibility complex, class I, G)
- AMBRA1 (autophagy and beclin 1 regulator 1)
- KAT5 (lysine acetyltransferase 5)
- CR1 (complement C3b/C4b receptor 1 (Knops blood group))
- HLA-DRB1 (major histocompatibility complex, class II, DR beta 1)
- KLHL25 (kelch like family member 25)
- SOX12 (SRY-box transcription factor 12)
- VSIR (V-set immunoregulatory receptor)
- HLA-DRA (major histocompatibility complex, class II, DR alpha)
- DUSP10 (dual specificity phosphatase 10)
- BCL6 (BCL6 transcription repressor)
- FOXO3 (forkhead box O3)
- FOXP3 (forkhead box P3)
- SOCS1 (suppressor of cytokine signaling 1)
- IL4I1 (interleukin 4 induced 1)
